Human immunodeficiency virus nef protein (gene: nef)
Homo sapiens, Enrichr library Virus-Host PPI P-HIPSTer 2020

Set type: human proteins that interact, or are predicted to interact, with a virus or viral protein
Resource: http://phipster.org/

Genes (206):
CASS4, SH3YL1, STAM, PACSIN1, FCHSD2, BCAR1, SHANK1, RIMBP3B, DLG3, MYO1E, SNX18, HCK, NGEF, ARHGEF19, AHI1, TP53BP2, CD2AP, EPS8L1, MAP3K10, ITSN2, SLA2, GRAPL, STAT3, ARHGAP42, DOCK4,
MCF2L, EVPL, SAMSN1, PALS2, TSPOAP1, DLG2, HDGF, RPS4X, NPM1, SH3RF1, NCF4, MPP3, ARHGAP33, ARHGEF26, ABL1, NOXA1, SPTA1, MAP3K9, RIMBP3, SRC, ATM, SPATA13, Q66K37, EFS, ARHGEF5,
PPP1R13L, OTOR, ABL2, CUL3, LYN, MAPK8IP1, BLK, ABI1, ABI3, LCK, SH3D19, SH3KBP1, DST, AP2A1, SRMS, TERF2, RPL6, TRIP10, BAIAP2L1, VAV2, MYO7B, SNX33, ARHGEF7, TNK2, SH3GLB1,
SKAP1, MIA3, NOSTRIN, NEBL, OBSCN, PLCG2, ARHGAP4, BAIAP2, STAM2, ARHGEF38, ITSN1, STAC3, MPP1, RIMBP2, ARHGEF12, GRAP2, STAC2, LASP1, ARHGAP32, MAPK8IP2, SGSM3, NCK2, GRAP, PLCG1, ITK,
NCF2, NOXO1, RASA1, ARHGEF9, EPS8L2, NPHP1, SH3GL1, CTTN, NEB, MYH2, STAT1, MNMIP1, MACF1, SH3GL3, UBASH3B, NCF1, CACNB1, ASAP1, BAIAP2L2, PIK3R2, DNMBP, VAV3, GRB2, YES1, SUPT5H,
DOCK5, TJP2, TXK, MPP7, SLA, SHANK3, SH3GL2, DBNL, TNK1, ASAP2, FGR, TEC, SH3RF2, DOCK2, VAV1, SNX9, SORBS3, PPP1R13B, SKAP2, NCF1B, NCKIPSD, FYB1, FCHSD1, MIA, SH3TC1,
KALRN, SRGAP3, SASH1, HCLS1, BTK, SORBS1, SH3GLB2, FUT8, HSPA4, CRKL, SRGAP1, FRK, SH3PXD2B, SRGAP2, CSK, NEDD9, STAC, NCK1, SHANK2, MAP3K11, PRMT2, SPTAN1, AP2A2, ARHGEF6, NCF1C,
FNBP1L, SH3BP4, MIA2, UBASH3A, SASH3, ARHGAP27, RIMBP3C, ZDHHC6, MATK, SORBS2, PLEC, ARHGEF16, SH3PXD2A, DOCK1, CASKIN1, OSTF1, RUSC1, BAG3, DOCK3, FYN, SH3RF3, ARHGEF37, EPS8L3, TERF1, PSTPIP1,
ARHGAP10, ARHGEF4, ARHGAP26, AMPH, MTREX, CRK
